SYDE2
Homo sapiens, miEAA, miRTarBase mature

microRNAs (23):
hsa-miR-378a-5p, hsa-miR-4522, hsa-miR-3120-5p, hsa-miR-6814-5p, hsa-miR-23b-3p, hsa-miR-372-5p, hsa-miR-31-5p, hsa-miR-6888-3p, hsa-miR-3529-3p, hsa-miR-571, hsa-miR-3664-5p, hsa-miR-616-5p, hsa-miR-136-5p, hsa-miR-373-5p, hsa-miR-4715-5p, hsa-miR-3065-5p, hsa-miR-182-5p, hsa-miR-371a-5p, hsa-miR-6809-5p, hsa-miR-371b-5p, hsa-miR-3613-3p, hsa-miR-6510-3p, hsa-miR-4733-5p
